cAMP transport
Mus musculus, Gene Ontology annotations

The directed movement of cyclic AMP (cAMP), into, out of or within a cell.

Identifier: GO:0070730
Synonyms: cyclic AMP transport
Parent terms: is a purine ribonucleotide transport; is a adenine nucleotide transport; is a cyclic nucleotide transport
Aspect: biological process
Evidence codes: IEA electronic annotation; ISO sequence orthology; ISS sequence or structural similarity

Genes annotated directly (2):
- Abcc4 (ATP-binding cassette, sub-family C member 4): involved in, ISS; IEA; ISO
- Abcc5 (ATP-binding cassette, sub-family C member 5): involved in, IEA; ISO
